Organism: Homo sapiens
Source: Alliance of Genome Resources disease annotations
Evidence codes: IAGP association of genotype and phenotype

Associated genes (1):
- CLN8 (CLN8 transmembrane ER and ERGIC protein): implicated, IAGP

Disease: neuronal ceroid lipofuscinosis 8 northern epilepsy variant
A neuronal ceroid lipofuscinosis that is characterized by onset at 5 to 10 years of age of epilepsy followed by progressive mental retardation and a mixed combination of 'granular,' 'curvilinear,' and 'fingerprint' profile lipopigment patterns and has material basis in a Finnish founder mutation in the CLN8 gene on chromosome 8p23.
Identifier: DOID:0110724
Synonyms: EPMR; Northern epilepsy; Northern epilepsy syndrome; Northern epilepsy variant; northern epilepsy variant, neuronal ceroid lipofuscinosis, Northern epilepsy variant; progressive epilepsy-intellectual disability syndrome, Finnish type
Parent terms: is a autosomal recessive disease; is a neuronal ceroid lipofuscinosis
